# GOMF_UBIQUITIN_LIKE_PROTEIN_LIGASE_ACTIVITY

Organism: Mus musculus
Source: MSigDB 2026.2.Mm, GO molecular function

ubiquitin-like protein ligase activity

Members (397):
Amfr, Anapc10, Anapc11, Ankib1, Arel1, Arih1, Arih2, Ark2c, Ark2n, Armc5, Asb1, Asb12, Asb2, Asb4, Atg12, Atg3, Atg5, Bard1, Bfar, Birc2, Birc3, Birc5, Birc7, Brap, Brca1,
Bspry, Btrc, Cbl, Cblb, Cblc, Cbll1, Cbx4, Ccnb1ip1, Ccnc, Cdc42, Cdk8, Chfr, Cnot4, Cop1, Cul1, Cul3, Cul4a, D7Ertd443e, Dcst1, Dtx1, Dtx2, Dtx3, Dtx3l, Dtx4, Dzip3,
E4f1, Egr2, Fancf, Fancl, Fbxl22, Fbxo15, Fbxo17, Fbxo2, Fbxo27, Fbxo30, Fbxo4, Fbxo40, Fbxo44, Fbxo6, Fbxw11, Fbxw8, G2e3, Gid4, Gm20517, Hace1, Hdac6, Hectd1, Hectd2, Hectd3, Hecw1,
Hecw2, Herc1, Herc2, Herc4, Herc6, Hltf, Huwe1, Irf2bp1, Irf2bpl, Itch, Jade2, Kcmf1, Lnx1, Lonrf1, Lonrf2, Lonrf3, Lrsam1, Ltn1, Maea, Map3k1, Marchf1, Marchf10, Marchf11, Marchf2, Marchf3,
Marchf4, Marchf5, Marchf6, Marchf7, Marchf8, Marchf9, Mdm2, Med1, Med10, Med11, Med12, Med17, Med18, Med21, Med23, Med24, Med27, Med30, Med31, Med6, Med7, Med8, Mefv, Mex3c, Mgrn1,
Mib1, Mib2, Mid1, Mid2, Mkrn1, Mkrn2, Mkrn3, Msl2, Mul1, Mycbp2, Mylip, Nccrp1, Nedd4, Nedd4l, Neurl1a, Neurl1b, Neurl2, Neurl3, Neurl4, Nfx1, Nhlrc1, Nhlrc3, Nosip, Nsmce1, Nsmce2,
Nt5c2, Obi1, Pcgf3, Pcgf5, Pdzrn3, Peli1, Peli2, Peli3, Pex10, Pex2, Phf7, Pias1, Pias2, Pias3, Pias4, Pja1, Pja2, Pml, Ppil2, Ppp1r11, Prkn, Prpf19, Rabgef1, Rad18, Rad54l2,
Rag1, Ranbp2, Rbbp6, Rbck1, Rbx1, Rc3h1, Rc3h2, Rchy1, Rffl, Rfpl4, Rfwd3, Ring1, Rlim, Rmnd5a, Rmnd5b, Rnf10, Rnf103, Rnf11, Rnf111, Rnf112, Rnf113a1, Rnf113a2, Rnf114, Rnf115, Rnf121,
Rnf122, Rnf123, Rnf125, Rnf126, Rnf128, Rnf13, Rnf130, Rnf133, Rnf135, Rnf138, Rnf138rt1, Rnf139, Rnf14, Rnf144a, Rnf144b, Rnf145, Rnf146, Rnf148, Rnf149, Rnf150, Rnf151, Rnf152, Rnf157, Rnf166, Rnf167,
Rnf168, Rnf169, Rnf170, Rnf180, Rnf181, Rnf182, Rnf183, Rnf185, Rnf186, Rnf187, Rnf19a, Rnf19b, Rnf2, Rnf20, Rnf208, Rnf212b, Rnf213, Rnf215, Rnf216, Rnf217, Rnf220, Rnf223, Rnf225, Rnf227, Rnf25,
Rnf26, Rnf26rt, Rnf31, Rnf34, Rnf38, Rnf39, Rnf4, Rnf40, Rnf41, Rnf43, Rnf44, Rnf5, Rnf6, Rnf7, Rnf7l, Rnf8, Rnft1, Rnft2, Rpgr, Sh3rf1, Sh3rf2, Sh3rf3, Sharpin, Shprh, Siah1a,
Siah1b, Siah2, Siah3, Smurf1, Smurf2, Stub1, Syvn1, Tmem129, Topors, Traf2, Traf3, Traf3ip2, Traf4, Traf5, Traf6, Traf7, Traip, Trim10, Trim11, Trim12a, Trim12c, Trim13, Trim14, Trim15, Trim16,
Trim17, Trim2, Trim21, Trim23, Trim24, Trim25, Trim26, Trim27, Trim28, Trim3, Trim30a, Trim30b, Trim30c, Trim30d, Trim31, Trim32, Trim33, Trim34a, Trim34b, Trim35, Trim36, Trim37, Trim38, Trim39, Trim40,
Trim41, Trim43a, Trim43b, Trim43c, Trim44, Trim45, Trim47, Trim5, Trim50, Trim52, Trim54, Trim55, Trim56, Trim58, Trim59, Trim6, Trim60, Trim62, Trim63, Trim65, Trim66, Trim68, Trim69, Trim7, Trim71,
Trim72, Trim75, Trim8, Trim9, Triml1, Triml2, Trip12, Ttc3, Ube2d1, Ube2d2a, Ube2k, Ube2o, Ube3a, Ube3b, Ube3c, Ube3d, Ube4a, Ube4b, Ubox5, Ubr1, Ubr2, Ubr3, Ubr4, Ubr5, Ubr7,
Ufl1, Uhrf1, Uhrf2, Vps11, Vps18, Wdr24, Wsb1, Wwp1, Wwp2, Xiap, Zfp451, Zfp598, Zfp91, Zmiz1, Zmiz2, Znfx1, Znrf1, Znrf2, Znrf3, Znrf4, Zswim2, Zzef1

Exact source: GO:0061659
